Organism: Danio rerio
Source: FishEnrichr library GO Molecular Function 2018
Set type: genes annotated to a Gene Ontology molecular function

Genes (9):
adra1aa adra2c adra2da adra1bb adra2db adra1ba adra2b adra2a adra1ab

Gene list: alpha-adrenergic receptor activity (GO:0004936)
